Organism: Bos taurus
Source: Gene Ontology annotations
Aspect: biological process
Evidence codes: IBA biological aspect of ancestor; IDA direct assay; IEA electronic annotation; ISS sequence or structural similarity

Genes annotated directly (6):
- AKT1 (AKT serine/threonine kinase 1): involved in, IEA; ISS
- GDF2 (growth differentiation factor 2): involved in, IBA; IEA
- MYDGF (myeloid derived growth factor): involved in, ISS; IBA
- SCG2 (secretogranin II): involved in, ISS; IEA
- VEGFA (vascular endothelial growth factor A): involved in, IDA PMID:2798412
- WNT5A (Wnt family member 5A): involved in, ISS; IEA

Genes annotated directly: involved in, IEA (19):
- KDR (kinase insert domain receptor)
- HTR2B (5-hydroxytryptamine receptor 2B)
- PIK3CD (phosphatidylinositol-4,5-bisphosphate 3-kinase catalytic subunit delta)
- CCR3 (C-C motif chemokine receptor 3)
- PRKD1 (protein kinase D1)
- CCL26 (C-C motif chemokine ligand 26)
- SIRT1 (sirtuin 1)
- HMGB2 (high mobility group box 2)
- ACVRL1 (activin A receptor like type 1)
- PRKD2 (protein kinase D2)
- PPP1R16B (protein phosphatase 1 regulatory subunit 16B)
- CCL11 (chemokine (C-C motif) ligand 11)
- FGF2 (fibroblast growth factor 2)
- IL10 (interleukin 10)
- BMP4 (bone morphogenetic protein 4)
- BMP6 (bone morphogenetic protein 6)
- PLXNB3 (plexin B3)
- ZNF580 (zinc finger protein 580)
- AGGF1 (angiogenic factor with G-patch and FHA domains 1)

Genes annotated directly: involved in, ISS (5):
- PRKCA (protein kinase C alpha)
- F3 (coagulation factor III, tissue factor)
- EMC10 (ER membrane protein complex subunit 10)
- TGFBR1 (transforming growth factor beta receptor 1)
- ANG (angiogenin, ribonuclease, RNase A family, 5)

Further genes annotated to more specific terms (13):
ADAM17, AGTR1, APLN, FGFBP1, GATA2, HMOX1, ITGA4, JCAD, NUS1, PDPK1, PLCG1, SIRT6, SP1

GO term: positive regulation of endothelial cell proliferation
Any process that activates or increases the rate or extent of endothelial cell proliferation.
Identifier: GO:0001938
Synonyms: up regulation of endothelial cell proliferation; up-regulation of endothelial cell proliferation; upregulation of endothelial cell proliferation
Parent terms: is a regulation of endothelial cell proliferation; is a positive regulation of epithelial cell proliferation
Regulates: positively regulates endothelial cell proliferation
Child terms with annotated genes: positive regulation of blood vessel endothelial cell proliferation involved in sprouting angiogenesis (7); positive regulation of vascular endothelial cell proliferation (8)
